Organism: Homo sapiens
Source: Harmonizome
Statements describing functions of genes distilled from biomedical publications

## antithymocyte
Genes: CASP3, CTSB, IDO1, IL2RA, KIR2DL3, PTGS2

## squalene
Genes: CYP51A1, FDFT1, MARCHF6, MBTPS1, SEC14L2, SQLE

## fut3
Genes: EIF2AK2, FUT1, FUT2, FUT3, FUT5, FUT6

## loudness
Genes: BDNF, COMT, HTR1B, NOS1, NOS3, SLC6A4

## eversmokers
Genes: CDKN2A, CHRNA3, GSTM1, PTGS2, XRCC1

## har
Genes: AKR1B1, AKT1, AR, LEF1, PPP2R2A, WNT1

## epiglottis
Thin leaf-shaped cartilage, covered with mucous membrane, at the root of the tongue, which folds back over the entrance to the larynx, covering it, during the act of swallowing. (BRENDA Tissue and Enzyme Source Ontology, BTO_0001628)
Genes: GLI3, GPR87, P2RX3, PVALB, TRPV1, TRPV2

## esyt1
extended synaptotagmin-like protein 1.  (NCBI Entrez Gene Database, 23344)
Genes: CD74, ESYT1, ESYT2, ESYT3, PITPNM1, ROS1

## tiotropium
Genes: ADRB2, CXCL8, MMP2, SIGLEC8, SLC22A4, SLC22A5

## iswi
Genes: BAZ1A, CTCF, SMARCA1, SMARCA5, SPI1

## sgk
Genes: CFTR, KCNE1, NEDD4L, SGK1, SGK2, SGK3

## bee
Genes: HLA-DQA1, HLA-DQB1, HLA-DRB1, HTR2A, HYAL1

## fluctuating
Genes: ADIPOQ, BMAL1, CACNA1A, CLOCK, GNAS, NR3C1

## cowden
Genes: BMPR1A, KLLN, PTEN, RASAL1, SDHB, SDHD

## brahma
Genes: ABCA1, CD44, EPO, SMARCA1, SMARCA2, SMARCA4

## hdpr1
Genes: CTNNB1, CTNND1, DACT1, DVL1, YWHAB

## drb107
Genes: CTLA4, HLA-A, HLA-B, HLA-C, HLA-DQB1, HLA-DRB1

## xald
Genes: ABCD1, ACOX1, PRKAA1, S100B, SOD2, SRD5A2

## dcc1
Genes: CHTF18, CHTF8, DSCC1, PCNA, POLE

## vanishing
Genes: CGB3, EIF2B2, EIF2B4, EIF2B5, NR5A1, WT1

## xrcc1399
Genes: APEX1, ERCC1, ERCC2, GSTP1, OGG1, XRCC1

## uch37
Genes: ADRM1, HSPA5, INO80, NFKB1, NOS2, UCHL5

## polii
Genes: DROSHA, NEDD4, POLR2A, POLRMT, SP3, TP53

## su5416
Genes: AKT1, HIF1A, RPS6KB1, STAT5A, VEGFA

## sans
Genes: MAGI2, SLC6A12, SLC6A4, USH1C, USH1G

## hhh
Genes: FAAP24, ERCC1, ERCC4, SLC25A15, SLC25A29

## cosubstrate
Genes: EGLN1, GART, NQO2, PHYHD1, PNP, TPMT

## snf2h
Genes: BAZ1A, CEBPB, MYO1C, SMARCA1, SMARCA5

## anisomycin
Genes: EEF2K, ELK1, HSPA5, SRF, MAP3K20

## hna5a
Genes: FCGR3B, ITGAL, ITGAM, SLC44A2


Collection: GeneRIF Biological Term Annotations
